PFOCR Pathway Figure Associations 2024
Organism: Homo sapiens
Source: Harmonizome
Sets of genes/proteins extracted from pathway figures in research publications using optical character recognition, updated for 2024

PMC3245622__F1: BAD, MTOR, PTEN
  PI3K/Akt signaling pathway is involved in several human cancers (Pathway Figure Optical Character Recognition, )
PMC3163143__F2: MAX, MDM2, MXI1, MYCL
  Schematic presentation of molecular changes associated with N-Myc amplification in neuroblastoma (Pathway Figure Optical Character Recognition, )
PMC3075510__F9: ARNT2, SOCS3, STAT3
  Phosphatidylinositol 3-kinase (PI3K)-Akt-glycogen synthase kinase 3 (GSK3) signalling is required for expression of a subset of interleukin-10 (IL-10) inducible genes (Pathway Figure Optical Character Recognition, )
PMC2757047__F3: APOE, CCK, CDK5, SEMA3D, TWIST1, VLDLR
  Alternative functions of core cell cycle regulators in neuronal migration, neuronal maturation, and synaptic plasticity (Pathway Figure Optical Character Recognition, )
PMC3133912__F8: DBX1, FOXN4, LFNG, OLIG2, SHH
  Bhlhb5 and the Notch signaling pathway (Pathway Figure Optical Character Recognition, )
PMC3158628__F1: AJUBA, CDC25B, PLK1
  Unlinking of the Golgi ribbon during G2 inhibits the recruitment and activation of Aur-A at the centrosome trough a novel mechanism (Pathway Figure Optical Character Recognition, )
PMC2896874__F11: BMAL1, CLOCK, EIF4E, JUNB, PER1
  Schematic overview of MAPK-regulated processes that are thought to couple light to the SCN clock during the early night (Pathway Figure Optical Character Recognition, )
PMC2949723__F3: ALOX15, ALOX5, ALOX5AP
  Eicosanoid signaling pathway from Ingenuity Pathway Analysis software (Pathway Figure Optical Character Recognition, )
PMC2735125__F7: AGO1, CHP1, CHP2, CIRSR
  HP1 Proteins Form Distinct Complexes and Mediate Heterochromatic Gene Silencing by Non-Overlapping Mechanisms (Pathway Figure Optical Character Recognition, )
PMC2881215__F1: CD2AP, GDNF, NOTCH1
  Signaling in podocyte apoptosis (Pathway Figure Optical Character Recognition, )
PMC10888202__F6: GAPDH, PGK1, PGM1
  Comparative analysis of DEGs at different growth stages (Pathway Figure Optical Character Recognition, )
PMC2822437__F1: BAX, FADD, FASLG, TNF
  Heterotrimeric G Proteins and Apoptosis: Intersecting Signaling Pathways Leading to Context Dependent Phenotypes (Pathway Figure Optical Character Recognition, )
PMC2954727__F1: EGFR, NODAL, RHOA, SRC, VAV2
  Working model of the effects of E2 on cell migration (Pathway Figure Optical Character Recognition, )
PMC3042643__F1: EGFR, GRB2, PTEN
  EGFR signaling pathway (Pathway Figure Optical Character Recognition, )
PMC3173728__F1: APAF1, BAX, BCL2, BID, FADD, FAS
  In this figure we show the two main pathways to apoptosis, and their interaction through the molecule BID, since death receptors activate the intrinsic pathway by activating BID (Pathway Figure Optical Character Recognition, )
PMC2930200__F1: MBP, MPZ, SOX10, SOX2
  Molecular machinery of myelin gene transcription in Schwann cells (Pathway Figure Optical Character Recognition, )
PMC2910898__F1: ARNT, EPO, HIF1A, LDHA
  During normoxia, HIF-1A is rapidly degraded by the ubiquitin-proteasome pathway (Pathway Figure Optical Character Recognition, )
PMC2754696__F1: ARF6, CDC42, EHD3, SRC
  CIE and CDE pathways showing lipid content and regulatory molecules (Pathway Figure Optical Character Recognition, )
PMC2753670__F3: IL4R, JAK1, STAT1, SYK, TYK2
  Integration of ITAM and cytokine Jak-STAT signaling (Pathway Figure Optical Character Recognition, )
PMC3057165__F1: MYD88, SYK, TRAF6
  Pathways by which toll-like-receptor signals and ligation of FcG receptor lead to the production of interleukin (Pathway Figure Optical Character Recognition, )
PMC3075071__F1: ARAF, NRAS, PDGFRB
  Parsing out the complexity of RAF inhibitor resistance (Pathway Figure Optical Character Recognition, )
PMC3157841__F1: AKT1, AKT2, IST1, PDK1, SGK1
  Expression Level Drives the Pattern of Selective Constraints along the Insulin/Tor Signal Transduction Pathway in Caenorhabditis (Pathway Figure Optical Character Recognition, )
PMC2926929__F1: AGK, LPA, LPP
  The Effects of EPA, DHA, and Aspirin Ingestion on Plasma Lysophospholipids and Autotaxin (Pathway Figure Optical Character Recognition, )
PMC3193426__F1: PCNA, RAD18, SMC5, SMC6
  DSB repair pathways and SUMO (Pathway Figure Optical Character Recognition, )
PMC2978917__F7: EGFR, EGR1, ETS1, SP1, SPIC
  Signaling pathway and transcription factors involved in HPR1 gene expression in cancer (Pathway Figure Optical Character Recognition, )
PMC2951839__F1: ACAA1, ACAA2, ACAT1, ACAT2, PC
  Lower Succinyl-CoA:3-ketoacid-CoA Transferase (SCOT) and ATP Citrate Lyase In Pancreatic Islets of A Rat Model of Type 2 Diabetes: Knockdown of SCOT Inhibits Insulin Release In Rat Insulinoma Cells (Pathway Figure Optical Character Recognition, )
PMC2919275__F3: APC, CD4, FOXP3
  PD-1 Pathway in Tolerance and Autoimmunity (Pathway Figure Optical Character Recognition, )
PMC3110678__F3: CLC, HEXA, HEXB
  SAT and PT domains of NSAS in aflatoxin B1biosynthetic pathway (Pathway Figure Optical Character Recognition, )
PMC2705117__F3: ANGPTL4, APC, CCND1, MT-CO2, RXRA
  Role of peroxisome-proliferator-activated receptor B/D (PPARB/D) in gastrointestinal tract function and disease (Pathway Figure Optical Character Recognition, )
PMC3188430__F7: ANK1, PDGFRB, PIK3R1, PTEN
  miR-486 is an important regulator of PTEN/AKT signaling in normal and dystrophic muscle (Pathway Figure Optical Character Recognition, )
